# C2orf15

Organism: Homo sapiens
Source: miEAA, miRTarBase mature

microRNAs (42):
hsa-miR-331-3p hsa-miR-5691 hsa-miR-19b-1-5p hsa-miR-6810-3p hsa-miR-4301 hsa-miR-143-3p hsa-miR-6864-3p hsa-miR-6805-3p hsa-miR-2355-5p hsa-miR-4286 hsa-miR-4282 hsa-miR-4294 hsa-miR-6514-5p hsa-miR-4319 hsa-miR-3198 hsa-miR-4770 hsa-miR-4708-5p hsa-miR-125a-5p hsa-miR-8055 hsa-miR-4534 hsa-miR-6826-3p hsa-miR-3672 hsa-miR-4724-5p hsa-miR-4309 hsa-miR-8082
hsa-miR-4324 hsa-miR-6801-3p hsa-miR-5196-3p hsa-miR-129-5p hsa-miR-6870-3p hsa-miR-4793-5p hsa-miR-125b-5p hsa-miR-6885-3p hsa-miR-744-3p hsa-miR-3679-3p hsa-miR-4446-5p hsa-miR-19a-5p hsa-miR-3927-5p hsa-miR-6088 hsa-miR-1289 hsa-miR-6773-3p hsa-miR-19b-2-5p
